Disease: autoimmune hemolytic anemia
Species: Homo sapiens
Database: Rat Genome Database disease ontology annotations
Description: A hemolytic anemia that is characterized by deficient red blood cells caused by auto-antibodies.
Identifier: DOID:718
Synonyms: acquired autoimmune hemolytic anemia; acquired idiopathic hemolytic anemia; AIHA; autoimmune haemolytic anaemia; autoimmune hemolytic anaemia; cold agglutinin Disease
Parent terms: is a autoimmune disease of blood; is a hemolytic anemia; is a primary immunodeficiency disease
Child terms with annotated genes: Evans' syndrome (1)
Evidence codes: EXP inferred from experiment; IAGP association of genotype and phenotype; ISO sequence orthology; ISS sequence or structural similarity

Genes annotated directly (18):
- AP3B1 (adaptor related protein complex 3 subunit beta 1): IAGP from ClinVar PMID:25741868
- CTLA4 (cytotoxic T-lymphocyte associated protein 4): IAGP from ClinVar PMID:25741868; IAGP from ClinVar PMID:31156616 | susceptibility, IAGP PMID:12555221
- CD36 (CD36 molecule (CD36 blood group)): IAGP from ClinVar PMID:16493488; IAGP from ClinVar PMID:25741868
- SLC4A1 (solute carrier family 4 member 1 (Diego blood group)): ISO PMID:8325343
- DNASE1L3 (deoxyribonuclease 1L3): IAGP from ClinVar PMID:25741868
- NFKB1 (nuclear factor kappa B subunit 1): IAGP from ClinVar PMID:25741868
- LRBA (LPS responsive beige-like anchor protein): IAGP from ClinVar; IAGP from ClinVar PMID:16199547; IAGP from ClinVar PMID:22608502; 2 more
- DOCK8 (dedicator of cytokinesis 8): IAGP from ClinVar PMID:25741868
- ACP5 (acid phosphatase 5, tartrate resistant): IAGP from ClinVar PMID:21217752
- GPI (glucose-6-phosphate isomerase): IAGP from ClinVar PMID:25741868
- NHEJ1 (non-homologous end joining factor 1): IAGP from ClinVar PMID:28492532
- IL10 (interleukin 10): treatment, ISO PMID:12093879
- SLC14A1 (solute carrier family 14 member 1 (Kidd blood group)): EXP from CTD PMID:6427987
- DIAPH1 (diaphanous related formin 1): IAGP from ClinVar
- TBCE (tubulin folding cofactor E): IAGP from ClinVar PMID:16199547
- AIRE (autoimmune regulator): IAGP from ClinVar PMID:25741868
- TSLP (thymic stromal lymphopoietin): ISS from MouseDO
- FCGR2A (Fc gamma receptor IIa): ISO PMID:18209093; ISO PMID:9834201

Further genes annotated to more specific terms (1):
- TPP2 (tripeptidyl peptidase 2)
